# XPR1

Organism: Homo sapiens
Source: Enrichr library BioPlex 2017
Set type: proteins that physically interact with the named protein or belong to its complex
Resource: http://bioplex.hms.harvard.edu/

Genes (19):
RNF19B, VSIG1, TNFRSF1A, PDCD1, VSIG4, B3GNT1, FGFR2, CEACAM21, UPK1A, FAF2, APLNR, TGOLN2, PTGIR, KIDINS220, SLC4A2, RHOT2, SLC15A1, DKKL1, CD79B
